# hypomyelinating leukodystrophy 26

Organism: Rattus norvegicus
Source: Alliance of Genome Resources disease annotations
Evidence codes: IEA electronic annotation

A hypomyelinating leukodystrophy characterized by severe psychomotor delay, predominantly involving motor and expressive language development, cerebral and cerebellar atrophy, and corpus callosum hypoplasia that has material basis in homozygous mutation in the SLC35B2 gene on chromosome 6p21.

Associated genes (1):
- Slc35b2 (solute carrier family 35 member B2): implicated via orthology, IEA based on SLC35B2 (Hsa)

Identifier: DOID:0070403
Synonyms: Chondrodysplasia with hypomyelinating leukodystrophy; HLD26; Hypomyelinating leukodystrophy 26 with chondrodysplasia
Parent terms: is a autosomal recessive disease; is a hypomyelinating leukodystrophy; is a osteochondrodysplasia
